intracellularly gated calcium channel activity
Saccharomyces cerevisiae S288C, Gene Ontology annotations

Enables the transmembrane transfer of a calcium ion by a channel that opens when a specific intracellular ligand has been bound by the channel complex or one of its constituent parts.

Identifier: GO:0015278
Synonyms: calcium-release channel activity
Parent terms: is a intracellularly ligand-gated monoatomic ion channel activity; is a ligand-gated calcium channel activity
Aspect: molecular function
Evidence codes: IDA direct assay

Genes annotated directly (1):
- CSG2 (mannosylinositol phosphorylceramide synthase regulatory subunit): enables, IDA (part of endoplasmic reticulum calcium ion homeostasis; part of release of sequestered calcium ion into cytosol by endoplasmic reticulum; occurs in endoplasmic reticulum membrane) PMID:37349354
